# isthmic basal plate

Organism: Mus musculus
Source: Enrichr library Allen Brain Atlas
Set type: genes expressed above or below the brain average in a brain structure
Resource: http://www.brain-map.org/

Up-regulated or higher (301):
Rragb, Asl, Klf11, Wwp2, Mvk, Cyp2s1, Ttc23l, Gucy2c, Ddc, Aldh1a1, Cpa5, Itgad, Vwa5b1, Sergef, Sncg, Sdc2, Cdc6, Otp, Ehd4, En1, Snx6, Tmc1, Odf4, Antkmt, Tph2,
Pnoc, Exd1, Dcst1, Chrna5, Reg3a, Awat2, Upf2, Rnf152, Ptger2, Igdcc4, Amigo3, Paqr5, Vma12, Krt4, Rimklb, Slc17a8, Hdac6, Agr3, Irx2, Mobp, Tshr, Htr1a, Eml2, Rida, Clcn5,
Mif, Smad9, Slc13a1, Nol7, Ibsp, Oprm1, Slc18a2, Dlk1, Lancl3, Maged2, S100a10, Pdcl2, Cthrc1, Armcx6, Lctl, Klhl1, Ier3ip1, Fam149a, Tspan6, Gatm, Fam169a, Gimap6, Gjd3, Ppil3, CSHL1,
Corin, Fkbp11, Igsf10, Tmem53, Pals1, Acly, Peg10, Ak7, Sh2d7, Ankrd34b, Maoa, Gabrq, Vat1, Pafah1b3, Fen1, Col11a1, Rgs2, Tacr3, Cubn, Crygn, MMP23B, Gpr101, Cdhr2, Slc4a9, Dbx1,
Arl2, Nemp1, Camp, Paip2b, Ahnak, Abat, Rraga, Pigt, Lipa, Sec24a, Carmil3, Mrpl19, Or4b1, Rit2, Ndufaf2, S100a9, Plin3, Baiap3, Cxcl2, Slc6a4, Pgm1, Grem2, Hcrtr1, Sc5d, Lsr,
Clec5a, Cds2, Vav2, Ebf3, Slc5a7, Fah, Chaf1b, Cast, Cryba1, As3mt, Nhlrc1, Rpl12, Pax5, Gip, Nkain4, Ccdc89, Optn, Tfap2c, Slc18a3, Galnt4, Washc4, Haus4, Prr5l, Cryba2, Pirb,
Amtn, Arl10, Slc37a2, Cntn1, Slc22a3, Esr2, Ampd2, Dnpep, Umod, Chrnb3, Grb10, Ugt8a, Rnf170, Ntn1, Pcdhac2, Cbln4, Lrrc69, Irx4, Il27ra, Tmem154, Mrpl22, Lmx1b, Cdhr4, Lix1, Cep43,
Plekhg4, Pbx3, Ppp2r2b, Foxa1, Glyctk, Tulp4, Plce1, Disp1, Gyg1, Slc46a2, G3bp1, Pgghg, Teddm1a, C9orf72, Drc11, Lrrc46, Slc10a4, Dll1, Elovl6, Gltpd2, Dlec1, Cideb, Acaca, Apeh, Vipr2,
Akr1b1, Ccl28, Lmln, Spag16, Slc6a3, Pms1, Ugdh, Calcr, Aldoc, Tns1, Adipor2, Dph3, Ccdc78, Efcab5, Mapk15, Dennd1b, Ntsr1, Apoh, Kcnk7, Lrrc3b, Ppl, Ankrd24, Slc6a2, Crybb2, Glra3,
Tonsl, Ifit1, Kcns3, Cpxm2, Fgd5, Atp6v1g1, Icmt, Tmem41b, Akr1b10, Noc3l, Gad2, Dnajc12, Plcxd3, Crat, Kank4, Gch1, Slc19a3, Dtna, Prkra, Mvd, Myom3, Crbn, Rac3, Pax7, Isl2,
Cd83, Tmem63a, Slc10a2, Rigi, Fam184a, Xrcc3, Pcdhac1, Gnpda2, Spsb2, Lsm5, Chat, Clrn3, Pdilt, Clptm1l, Insig1, Slc23a3, Egflam, Uck1, Cacna2d2, Rcan3, Cdh23, Prmt2, Pip, Agtr2, Idh1,
Ptpn11, Fdft1, Npas1, Fchsd1, Ptov1, Lamp3, Mos, Kcnd3, Amigo2, Gpr37, Sv2c, ZNF384, NAT6, Bbs4, Hpf1, Hmgcll1, Drd2, Ncam1, Zfp14, Ttc12, Dennd3, Or4q3, Maob, Clcn6, Gpc5,
Tubgcp3

Down-regulated or lower (300):
Cdk13 Plcb2 Prf1 Epha1 Tsen34 Pcdhga1 Ivns1abp Mier2 Son Rgs4 Vegfc Tiam2 Dbx2 Gas7 Ctdspl Mdfic Otol1 Rtn4rl1 Polq Cd37 Sfmbt1 Sost Matn2 Slpi Egr3
Bmp4 Arpp21 Btbd3 Rnf167 Ifi204 Mbtps2 Galnt14 Ppp1r15b Terf1 Foxd1 Ripor2 Usp28 Myh9 Zbed3 Cd300lb Gna14 Ctcf Hk2 Rtl3 Sumo3 Ptpn3 Cd6 Pcdhgb6 Mov10 UGT2B7
Adamdec1 Dars2 Gpa33 Rsph6a Dnajc16 Hlf Mettl6 Fap Ubxn6 Pcdhga11 Axin2 Slc37a1 Trim11 C16ORF95 Exoc3l2 Mlec Ror2 Cbr4 Rspo1 Usp3 Gba2 Arid5a Tiam1 Ptk2b Alkbh8
Zfp516 Iyd Txlnb Phf5a Xrcc1 Foxl1 Ociad2 Tekt5 Calhm4 Faah Yap1 Lima1 Cuzd1 Sorbs2 Gpr35 Reln Noc2l Lhx2 Elovl4 Hivep3 Egfl7 Mafb C1ORF95 Gpr15 Calhm5
Nuak1 Per1 Pik3r1 Cox7a1 Sec63 Zfp41 Kctd17 Numb Ccdc86 Map3k5 Adamts15 Celf2 Utp4 Traip Fam81a Xpa Ccnc Ccng1 Il6ra C4ORF47 Thrb Acvr1c Tiparp Msh4 Isx
Cfap52 Ints7 Rbm19 Hivep2 Gkn1 Hscb Zbtb24 Grpr Mef2d Gng10 Hoxb3 Crtc2 Ncf2 Dlgap1 Acap3 Gabra5 UGT2B10 Inf2 Zfyve21 Klhl10 Ddah2 Zmynd10 Ift27 KIAA0247 Zbtb7c
Foxg1 Man2a1 Ciz1 Pcdhgb2 Ppp1r35 Midn Il21r Usp16 Ptprr Bsx Cryl1 Abhd12b Kcnip2 Zfp637 Zfp451 Shank3 Pheta2 ZNF292 Cwc25 Sidt1 Sphk2 Ska1 Hnf4a Asxl3 Uhrf2
Serpinb9 Arhgef7 Nol4 Sorbs1 Socs6 Hnrnpf Serpinc1 Cpped1 Mrpl27 Pip5k1b Camk2a Mtmr12 Pnmt Mef2c Txndc2 Sdf2l1 Tns4 Cenph Klf9 Rap2b C19ORF43 ZNF613 Sipa1l1 Tmem215 Hipk3
Disc1 Eef2kmt Neurl4 Casp3 Mpig6b Clec4a2 Ap4s1 Mixl1 Lbr Slc4a11 Prkcg Sec24d Fbxl6 Nr4a3 Tctn2 Lrrc2 Spib Rybp Furin Pdlim5 Siglecl1 Piwil1 C1qtnf7 Dio2 Mmd
Tmem42 F11r Ramp1 Bag4 Ptpn2 Ets2 Tjp1 Fyb2 Mgat4a Abhd2 Dhx33 Gstm5 C9ORF173 Fndc3b Cysltr2 Csrnp2 Usp37 Cst5 Sec24c Wnt10a Baz1a Stxbp2 Tbx10 Insrr Hrh1
Hrh2 Drc5 Sorcs2 Sema3a Srsf4 Nr2f6 Pcdhgc5 Fkbp5 Vil1 Rc3h1 Krt31 Krt24 Glipr2 Wwc1 Slc17a7 Ccr4 Tex28 Bhlhe40 Ptpn4 Aqp2 Acap2 C6ORF15 Rbfox1 Hoxd13 Hmg20a
Trp73 Cbr3 Prpf3 Inhba Slc46a1 Sfswap Col7a1 Lhx6 Rem2 Tbx4 Gprc5a Trip13 Cyp24a1 Psmd8 Ppp3ca Adamts8 Cnmd Frzb Usp36 Mstn Oxnad1 Alpk1 Trps1 Cry2 Kcnv1
